ZNF628 (zinc finger protein 628)
Homo sapiens, ChEA3 tissue library, circulatory

Content: genes co-expressed with the factor in samples of this tissue

Co-expressed genes (300):
ZNF598, KLF16, ZNF777, ZNF837, ARHGAP39, ZNF865, ZC3H3, ZNF653, GET4, TMEM86B, CNOT3, C19orf47, CLASRP, NDOR1, RAPGEFL1, CRTC2, KPTN, SIRT6, RELA, FRS3, KCTD13, ZNF512B, UBALD1, PEX14, STRN4,
SCAF1, BORCS8-MEF2B, CCDC137, TPRN, SNAPC4, ARMC7, CSNK1D, CIZ1, PPP6R1, PRICKLE3, FAM110A, ZNF316, SOX15, AP5Z1, SCAMP4, PRCC, SGTA, CBARP, GFER, NOC4L, TICAM1, RHBDD3, XAB2, GSK3A, GRINA,
UBE2J2, PCGF2, HSF1, ADAT3, FIZ1, MED25, ZNF580, ZNF768, HGS, MED15, SETD1A, ATP6V0C, CHERP, TBKBP1, ZFPM1, REXO1, DECR2, RP4-583P15.15, ZNF319, SLC9A5, TAB1, MEN1, ASB6, OGFR, SNORC,
ZYX, MRPL38, CLDN15, MRPL4, ZNF408, MED16, BAHD1, MAP7D1, C6orf136, RBM42, FBRS, HDAC10, COASY, TBC1D25, SAMD10, PELP1, ZNF205, RNF208, GPR137, NAPA, SLX9, ZNHIT2, TEPSIN, RNF166, ORAI1,
ZSWIM9, VPS9D1, EPN1, ATG4B, AOC2, R3HDM4, CCDC106, LRSAM1, COL11A2, CCDC85B, SUPT5H, RNF126, MCAT, ESS2, LRCH4, TMEM259, ZGLP1, VPS37C, ZNF574, SART1, CHKB-CPT1B, MAPK7, SPHK2, RHBDD2, ZNF787,
DOHH, SRC, SLC66A1, RAI1, GNB2, ABHD16B, DHX34, UCN, DCAF15, C17orf100, DUSP8P5, EMC6, GAS2L1, LTB4R2, INPP5E, INTS15, VPS37D, PAK4, MAP3K10, NSMF, TBC1D17, RGS19, CFAP410, CPTP, CCDC97,
ATXN2L, MOSPD3, FAM53A, POLR2E, CLCN7, NCOR2, DNAJC30, GMEB2, ZNF335, SYMPK, CEL, ZDHHC8, RBCK1, ZNF524, CCDC183, GLI4, PRR7, ZNF213, TRIP10, PXN, SLC45A1, ZNF579, KAT2A, ABHD8, CAPN15,
PRKD2, RBM38, ASIC3, RPUSD1, ANAPC2, ZNF696, RAVER1, SPINDOC, CLPTM1, TMUB1, IRF2BP1, ATP5F1D, EHD1, HOXB9, SRRM5, SNRNP70, ZMIZ2, LRRC14, KLHL17, SP2, PLEKHM2, DUS1L, ZDHHC18, PRR22, CFAP184,
WIZ, REXO4, RAB5C, DGKZ, FBXO17, SH3GL1, ZBTB45, CC2D1A, ZNF446, OSGIN1, CTXN1, SYNGR2, PRR14, ZC3H18, KLHL26, TMEM201, EPHA2, NPRL3, NAA80, RCE1, WDR24, ZBTB48, CCDC124, TAFAZZIN, ENKD1,
BICRA, RP4-669L17.8, TMCO4, ARL8A, C1orf159, PNPLA2, PPAN-P2RY11, C1orf35, TMEM222, DAGLA, POLRMT, ATG2A, MLST8, SPPL2B, ZNF775, DBNDD1, SH3GL1P3, TMEM11, ATXN7L2, CHMP6, ETV2, ELMO3, LPAR2, OVGP1, MAP2K7,
PPP1R12C, MYPOP, BSG, CYSRT1, AC112497.1, MGRN1, C1QTNF12, PPP1R13L, VPS4A, SHISA5, NLGN3, CLUH, TBC1D10B, ARHGDIA, GDF1, TAF6, KMT2B, BAG6, CEP131, NADK, ZNF575, ANO7L1, RITA1, CACTIN, ARHGAP23,
PRR12, AC005077.14, SLC25A22, HGFAC, FOXP4, ARTN, AC068134.10, CDK11B, PPCDC, NAA60, RP11-274B21.4, HSD17B1, ELFN2, ZNF707, GNB1L, ZNF282, PRKRIP1, MARK4, ZFTRAF1, INPP5J, PTPN23, RHOT2, RARA, SPATC1L, PYGO2
